# WP1560 MicroRNAs in cardiomyocyte hypertrophy

Organism: Mus musculus
Source: miEAA, miRWalk Pathways mature

microRNAs (55):
mmu-let-7b-5p, mmu-mir-100, mmu-miR-101a-3p, mmu-miR-106a-5p, mmu-miR-106b-5p, mmu-mir-10a, mmu-miR-10a-5p, mmu-miR-122-5p, mmu-miR-124-3p, mmu-miR-125b-5p, mmu-miR-126a-3p, mmu-miR-133a-3p, mmu-miR-133a-5p, mmu-miR-136-5p, mmu-miR-140-5p, mmu-miR-141-3p, mmu-miR-145a-5p, mmu-miR-148a-3p, mmu-miR-149-5p, mmu-miR-155-5p, mmu-miR-15a-5p, mmu-miR-16-5p, mmu-miR-17-5p, mmu-miR-181a-5p, mmu-miR-19b-3p,
mmu-miR-1a-3p, mmu-miR-200a-3p, mmu-miR-200b-3p, mmu-miR-200c-3p, mmu-miR-206-3p, mmu-miR-20a-5p, mmu-miR-223-3p, mmu-miR-24-3p, mmu-miR-26a-5p, mmu-miR-2861, mmu-miR-297a-5p, mmu-miR-298-5p, mmu-mir-29a, mmu-miR-29b-3p, mmu-miR-301b-3p, mmu-miR-30e-5p, mmu-miR-324-3p, mmu-miR-340-5p, mmu-miR-34b-5p, mmu-miR-351-5p, mmu-miR-362-5p, mmu-miR-425-5p, mmu-mir-483, mmu-miR-511-3p, mmu-miR-709,
mmu-miR-758-3p, mmu-miR-7b-5p, mmu-miR-9-5p, mmu-miR-92a-3p, mmu-miR-93-5p
